Organism: Homo sapiens
Source: Harmonizome dataset COMPARTMENTS Text-mining Protein Localization Evidence Scores
Set type: cellular component
Association: protein-cellular component associations from automated text-mining of biomedical literature
Measurement: association by text-mining

Genes (63):
CHAT TH TAC1 TMEM245 NPY DBH P2RX1 MIR19A SCN10A PATE1 HDC MARCHF7 CDK5RAP3 STC2 SLC18A2 CALCA NGF SLC18A3 SYP CCK NPS POU2AF1 ATP6V0C GLUD2 SLC32A1
LDB1 NDUFB9 DYNLL1 CACNA1A ABCE1 CBLN1 MIR17 TPH1 GPHN DCPS CALB1 PARVA TEF EHMT1 GDA GAD2 VIP SH3BP5 SLC17A6 NTF3 ACHE SST P2RX3 SYT1 EDN3
STC1 ELAVL3 FXYD1 MYO5A SLC6A2 SKAP2 PLA2G6 DLG4 P2RX2 SPAST COL3A1 NTF4 MAP2

Gene set: varicosity
Non-terminal inflated portion of the axon, containing the specialized apparatus necessary to release neurotransmitters. (Gene Ontology, GO_0043196)
